cardiac muscle tissue growth
Rattus norvegicus, Gene Ontology annotations

The increase in size or mass of a cardiac muscle, where the increase in size or mass has the specific outcome of the progression of the organism over time from one condition to another.

Identifier: GO:0055017
Synonyms: heart muscle growth
Parent terms: is a developmental growth; part of cardiac muscle tissue development; part of heart growth
Child terms with annotated genes: cardiac muscle tissue growth involved in heart morphogenesis (3); physiological cardiac muscle hypertrophy (27); cardiac muscle cell proliferation (19)
Aspect: biological process
Evidence codes: ISO sequence orthology

Genes annotated directly (2):
- Ccm2l (CCM2 like scaffold protein): acts upstream of or within, ISO
- Heg1 (heart development protein with EGF-like domains 1): acts upstream of or within, ISO

Further genes annotated to more specific terms (48):
- Abl1 (ABL proto-oncogene 1, non-receptor tyrosine kinase)
- Adra1a (adrenoceptor alpha 1A)
- Adra1b (adrenoceptor alpha 1B)
- Agt (angiotensinogen)
- Agtr2 (angiotensin II receptor, type 2)
- Akap13 (A-kinase anchoring protein 13)
- Ang2 (angiogenin, ribonuclease A family, member 2)
- Arid2 (AT-rich interaction domain 2)
- Bmp10 (bone morphogenetic protein 10)
- Camk2d (calcium/calmodulin-dependent protein kinase II delta)
- Csf1r (colony stimulating factor 1 receptor)
- Dipk2a (divergent protein kinase domain 2A)
- Fes (FES proto-oncogene, tyrosine kinase)
- Foxc1 (forkhead box C1)
- Foxc2 (forkhead box C2)
- Gata4 (GATA binding protein 4)
- Gsk3b (glycogen synthase kinase 3 beta)
- Kras (KRAS proto-oncogene, GTPase)
- Map2k4 (mitogen activated protein kinase kinase 4)
- Meis1 (Meis homeobox 1)
- Mir195 (microRNA 195)
- Mir199a2 (microRNA 199a-2)
- Mir21 (microRNA 21)
- Mir214 (microRNA 214)
- Mir223 (microRNA 223)
- Mir23a (microRNA 23a)
- Mir23b (microRNA 23b)
- Mir24-1 (microRNA 24-1)
- Mir24-2 (microRNA 24-2)
- Myl2 (myosin light chain 2)
- Myocd (myocardin)
- Nkx2-5 (NK2 homeobox 5)
- Notch1 (notch receptor 1)
- Nppa (natriuretic peptide A)
- Nppb (natriuretic peptide B)
- Pdlim5 (PDZ and LIM domain 5)
- Prkar1a (protein kinase cAMP-dependent type I regulatory subunit alpha)
- Prkg1 (protein kinase cGMP-dependent 1)
- Rxra (retinoid X receptor alpha)
- Rxrb (retinoid X receptor beta)
- S1pr1 (sphingosine-1-phosphate receptor 1)
- Sirt6 (sirtuin 6)
- Ski (Ski proto-oncogene)
- Smad1 (SMAD family member 1)
- Sorbs2 (sorbin and SH3 domain containing 2)
- Tenm4 (teneurin transmembrane protein 4)
- Tgfb2 (transforming growth factor, beta 2)
- Tgfbr3 (transforming growth factor beta receptor 3)
